embryonic stem line V26 2 p16
Mus musculus, Enrichr library Mouse Gene Atlas

Set type: genes expressed above or below average in a tissue or tissue sample
Resource: http://biogps.org/downloads/

Genes (728):
1500009L16Rik, 1700012E03Rik, 1700093J21Rik, 2210409E12Rik, 2310067P03Rik, 2410003I16Rik, 2410024N13Rik, 2410087M07Rik, 2510042H12Rik, 2610037D02Rik, 2610105M22Rik, 2810430I11Rik, 2900024J01Rik, 3010003L21Rik, 4631402F24Rik, 4921504P20Rik, 4921508D12Rik, 4930434B07Rik, 4930444K16Rik, 4930444M15Rik, 4930447N08Rik, 4930527J03Rik, 4930554C24Rik, 4930566F21Rik, 4930571B16Rik,
4932434E15Rik, 4933404M09Rik, 4933415B22RIK, 5330426L24Rik, 5730437C12Rik, 5730471H19Rik, 5730507C01Rik, 6430500D05Rik, 6430710M23Rik, 7630403G23Rik, 9030407C09Rik, 9330199F22Rik, A930008B05Rik, Aaas, Aasdhppt, Abt1, Acp1, Actl6a, Acvr2b, Adnp2, Aire, Ajuba, Alkbh2, Alx3, Ankzf1,
Ap1s2, Apela, Apex1, Apex2, Appbp2, Aqr, Arhgap20os, Arhgef17, Arl15, Asb1, Ascl2, Ash2l, Asxl1, Atg101, Atg14, Atrx, Atxn7l1os2, AU015230, AU015559, AU015836, AU018091, AU020177, Aunip, Aurka, Avpi1,
AW552889, B230307C23Rik, B9d1os, Bag4, Bard1, BB182297, BB236558, Bbc3, BC002230, BC027231, BC030867, BC032203, BC055324, BC067068, Bcas2, Bclaf1, Bend3, Bex4, Bmp8b, Bms1, Brca1, Brd8, Brix1, Btbd19, Bysl,
C1qbp, C77370, C78115, C79657, C820005J03Rik, Cacng8, Cad, Calcoco2, Cbfa2t2, Cbr3, Cbx1, Ccdc106, Ccdc14, Ccdc77, Ccdc97, Ccnb1, Ccne1, Ccnf, Cdc20, Cdc23, Cdc25a, Cdc5l, Cdca5, Cdk5rap1, Cdt1,
Cdyl, Cebpzos, Cecr2, Cenph, Cenpm, Cenpt, Cfc1, Chchd2l2, Chchd4, Chchd5, Chd1, Chd4, Chek1, Chtf18, Cldn6, Clnkos, Clns1a, Cnot9, Coa7, Coprs, Cphx1, Cpsf4l, Cripto, Cse1l, Csmd2,
Cstf1, Ctbp2, Ctc1, Ctnnal1, Cul4b, D030056L22Rik, D11Ertd4e, D15Ertd55e, D2Ertd337e, D4Ertd617e, D9Ertd338e, Dbf4, Dcaf1, Dcakd, Dcdc2c, Dctpp1, Ddias, Ddx10, Ddx18, Ddx21, Ddx27, Ddx46, Ddx56, Defb3, Defb5,
Dennd2c, Dera, Dgcr8, Dhodh, Dhx16, Dhx8, Dhx9, Dipk2a, Diras1, Dis3, Dkc1, Dlgap5, Dmc1, Dmrt1, Dnaaf9, Dnah17, Dnajc11, Dnajc21, Dnmt3b, Dnmt3l, Dnttip2, Dppa2, Dppa3, Dppa4, Dppa5a,
Dpy30, Dtl, Dtwd2, Dtymk, Dus3l, Dusp12, Dusp9, Dvl2, Dvl3, E030030I06Rik, Eed, Eef1akmt1, Eif2b3, Eif2b5, Eif2d, Eif3l, Elac2, Elp1, Elp6, Emc8, Eme1, Enho, Enox1, Epha2, Epop,
Eprn, Esrrb, Etaa1, Etf1, Etv2, Etv4, Etv5, Exo1, Exosc2, Fanci, Fancm, Fbl, Fbxl18, Fbxo15, Fem1b, Fgd1, Fgf17, Fgf4, Fgf5, Fiz1, Foxh1, Foxn4, Ftsj3, Gab1, Gart,
Gcm1, Gdf3, Gemin4, Gjb3, Gldc, Gle1, Gli1, Gm4640, Gm8579, Gm9564, Gm9898, Gnl3, Gpn3, Grhl2, Grwd1, Gtf2e1, Gtf2h3, Gtf3c6, Gtpbp10, Gtpbp4, Gtse1, H3c7, Hat1, Haus2, Haus4,
Haus6, Hbb-bh1, Hdac1, Heatr1, Helb, Hells, Hic2, Hmces, Hmgxb4, Hmmr, Hnrnpdl, Hoxb1, Hsd17b14, Hsf2, Hsp90aa1, Hspa4, Hspbap1, Hyal4, Igdcc3, Igf2bp1, Ighm, Il17d, Imp4, Impdh2, Ing5,
Ino80e, Rif1, Insm2, Ints3, Intu, Ipmk, Ipo5, Itpa, Jade1, Jarid2, Jpt2, Kat7, Kbtbd6, Kbtbd8, Kdm4c, Kdm5b, Kif18b, Kif20a, Kif20b, Kifc1, Klf9, Klhdc4, Knstrn, Kpnb1, Krr1,
Krt42, Krtap19-4, L1td1, L3mbtl2, Lama3, Ldaf1, Lefty1, Lefty2, Leo1, Lin28a, Lmnb1, LOC100303645, LOC100503442, LOC100503474, LOC100504526, Lrrn4, Lrrc28, Lrrc75aos2, Lsg1, Luc7l, Mageb16, Manba, Map3k7, Mast4, Mcf2,
Mcm10, Mcm2, Mcm3, Mcm3ap, Mcm4, Mcm7, Mcts2, Mdk, Mettl16, Mettl28, Mettl5, Mfn1, Mga, Mgme1, Mix23, Mkrn1, Morc1, Mphosph6, Mrpl15, Mrps27, Mrps5, Msantd3, Msh2, Msh6, Mta3,
Mtcl1, Mtf2, Mthfd1, Mtm1, Mtr, Mtrex, Mybbp1a, Mybl2, Naa11, Naa16, Naa35, Naf1, Nanog, Nasp, Nat10, Ndst1, Nelfa, Neurog1, Nf2, Nfatc2ip, Nrf1, Nfx1, Nhp2, Nif3l1, Nip7,
Nlrp4f, Nlrp9a, Nmd3, Nme4, Noc4l, Nodal, Nol11, Nol9, Nolc1, Nomo1, Nop2, Nop56, Nop58, Nphp4, Nphs1, Nphs1os, Npn2, Nr0b1, Nr6a1, Nsd1, Nsun2, Nucleolin, Nufip1, Nufip2, Nup133,
Nup160, Nup37, Nup43, Nup50, Nup62, Nup88, Nvl, Obox6, Odf2, Ooep, Or6a2, Orc1, Orc2, Orc5, Orc6, Otud7a, Pa2g4, Pak1ip1, Parp1, Particl, Pcdh17, Pcgf2, Pcgf6, Pdcd2l, Pelp1,
Pes1, Phc1, Phf3, Phlda2, Pidd1, Pierce1, Platr10, Platr4, Plk1, Plut, Pmm1, Pnldc1, Pogz, Polr1a, Polr1b, Rpa2, Polr1c, Polr2e, Polr2h, Polr3d, Polr3g, Pomk, Pop1, Pop4, Pou5f1, Ppan,
Ppat, Ppih, Ppil1, Ppp1r36dn, Ppp1r8, Pprc1, Pramel7, Prmt1, Prmt3, Prmt5, Prorp, Prpf4, Prr12, Prr23a3, Prtg, Prxl2a, Psmg1, Pspc1, Psrc1, Ptcd3, Ptch1, Pum3, Pwp1, Pycr2, Qtrt2,
Rad1, Rad54b, Rad9b, Rae1, Rbm17, Rbm34, Rbmxl2, Rbpms2, Rcc1, Rcc2, Rcor2, Rec114, Rest, Rev1, Rfc5, Rhebl1, Riok2, Rlim, Rnf17, Rnps1, Rpap1, Rpf1, Rpl13a, Rpl37a, Rpp25,
Rpp40, Rps4l, Rps6ka6, Rpsa, Rpusd2, Rrn3, Rrp12, Rrp1b, Rrp9, Rsl1d1, Rsl24d1, Ruvbl1, Ruvbl2, Rybp, Sall4, Sars2, Sart3, Scara5, Tdh, Seh1l, Selenoh, Serpinb6c, Set, Setdb1, Sf3a1,
Sgo2a, Shmt1, Shq1, Sin3a, Sinhcaf, Six4, Ska3, Slc25a26, Slc25a36, Slc2a3, Slc35e4, Slc35h1, Slc4a4, Slc7a3, Slc9b1, Slx1b, Smarcad1, Smarcc1, Smarce1, Smcr8, Smn1, Smndc1, Smpd4, Smyd5, Snai3,
Snapc3, Snapc4, Snhg16, Snhg3, Snhg7, Snrpc, Sox15, Sox2, Sox3, Spg11, Spry4, Srbd1, Srfbp1, Srm, Srsf1, Ss18, Stra8, Strada, Surf2, Suv39h2, Syt6, Tacr3, Tada2a, Tada3, Taf1d,
Taf4b, Taf5l, Taf7, Tbl3, Tbx3, Tcerg1, Tcf20, Tcf7l1, Tcof1, Tdrd12, Tert, Tet1, Tex10, Tex19.1, Tfap4, Tgif2, Thap4, Thoc3, Thoc6, Thyn1, Ticrr, Timcc, Timeless, Tipin, Tjp2,
Tle4, Tmem11, Tmem38b, Tmem39a, Tnks2, Tnpo3, Tomm40, Tonsl, Top3b, Topors, Traf4, Trim24, Trim28, Trim6, Trim71, Trip13, Trmt10a, Trmt11, Trmt6, Trp53, Trp53inp1, Trp73, Tsr1, Ttf2, Tubgcp5,
Tunar, Txlng, Tyms, Uba2, Ube2k, Ubr7, Uchl5, Uhrf1, Umps, Usp48, Usp7, Utf1, Utp20, Utp23, Utp4, Utp6, Vrtn, Wdr18, Wdr33, Wdr35, Wdr4, Wdr43, Wdr46, Wdr5, Wdr73,
Wdr74, Wdr75, Wdr77, Wee1, Wnt8a, Wrap53, Wscd1, Xpo4, Xpo5, Rad51, Xrcc5, Yars2, Ybey, Yrdc, Ythdf1, Ywhag, Zbtb2, Zbtb8a, Zc3hc1, Zcchc3, Zfp141, Zfp142, Zfp260, Zfp268, Zfp33b,
Zfp428, Zfp473, Zfp493, Zfp532, Zfp553, Zfp566, Zfp568, Zfp57, Zfp64, Zfp7, Zfp819, Zfp850, Zfp936, Zfp942, Zfp975, Zfp979, Zfp982, Zglp1, Zic3, Zmym1, Zmynd19, Znhit3, Znrd2, Zscan10, Zswim1,
Zwilch, Zyg11a
